# NuRD complex binding

Organism: Sus scrofa
Source: Gene Ontology annotations
Aspect: molecular function
Evidence codes: IEA electronic annotation

Binding to a NuRD complex.

Genes annotated directly (1):
- PWWP2B (PWWP domain containing 2B): enables, IEA

Identifier: GO:0120325
Parent terms: is a protein-containing complex binding
